Set: abnormal mineral homeostasis
Species: Mus musculus (genes given as human orthologs)
Database: Harmonizome dataset MPO Gene-Phenotype Associations
Description: anomaly in the processes involved in the maintenance of an internal equilibrium of inorganic substances that have importance in body functions (Mammalian Phenotype Ontology, MP_0005636)
Link: http://www.informatics.jax.org/searches/Phat.cgi?id=MP:0005636
Set type: phenotype
Association: gene-phenotype associations from phenotyping studies of knockout mice
Measurement: association by various assays depending on phenotype

Genes (296):
CSF1 PER2 ETHE1 WTAP PITPNM1 HSPA4L MTA3 SELENOP REN AKR1B1 HEPH CCS MED11 SPTB WWOX SLC39A14 PRDM4 PCMT1 STEAP3 GATA1 HSD11B2 EIF2AK1 NACAD TFAP2B AP4E1
SATB2 CLEC2D SCO2 LOC102723475 PRNP TRIM45 GNAS ITGB3 PLVAP COL4A5 ACO1 FARSA HMOX2 TRPV5 JAK2 PIK3C2A IL6ST SLC25A4 CBS CASR MYO10 FBXL5 PTH1R FAM117B HAMP
WNK1 MTA1 RPL38 ADD2 IFT20 FBXO7 FPGS COX19 TRPM6 KCNN4 CBX6 USP24 SYTL1 CLDN4 ACSBG2 AR GPRC6A CYFIP2 ATP12A TXNDC2 WNK4 EHD1 ACP2 UROS BSND
MPZL3 ENPP1 SAG CLDN16 SLC38A10 EPB42 USH1C GRHL3 MOCS2 NPTN GAR1 DSEL TOX3 XDH PRDX2 ABCB4 ALAS2 XPNPEP1 WDR37 SLC12A3 ZBTB20 CP SLC34A3 HP FGF23
CRH BTBD9 MYO7A TGFB1 JAK1 RHCG ACVR1B BAZ1B ALDH16A1 HJV NDFIP2 GALC DNAJC19 PEDS1 F10 CALCB ARID4A TK1 C1orf198 ATOX1 GLMP DNASE2B SFRP1 CYP11B2 MC2R
MGAT2 RHCE KCNJ1 SLC30A3 CYP27B1 SLCO1B3 NPPA BCS1L TFRC LIX1L TRIB1 ATP4A SLC34A1 RRM2B CLN3 TRAF6 XK ACTR6 FXYD4 PHTF2 DDHD1 TTC7A TFR2 PKLR DDOST
SLC4A4 CYP4A11 SLC39A5 GSE1 KL PHEX PRKAG1 BRPF1 KCNK1 AP2A2 TRPC3 BTK SLC34A2 LTF TXNIP GALNT3 GIT2 ATP7A ATP7B WHRN FXN TRMT10A GPX3 LRP2 KCNJ12
B9D1 ZNF175 HBP1 FTH1 PICALM UMOD NFE2L2 SLC39A2 RNF7 FHL1 FOXP2 NHERF1 DBN1 CCKBR CYP11A1 TRPM7 EPO SLC2A9 SCNN1G BABAM2 RXFP2 EXOC6 SCNN1B GAST CYBRD1
CEBPB SLC4A1 SLC30A7 CYB561 TMEM68 KLF1 SLC20A2 LONRF3 ATP6V0A4 MYBPC3 PTH SLC30A8 MYSM1 HPX HK1 KDM7A FOXP3 ERFE RASD1 SLC12A1 AP3D1 AVPR2 SLC16A2 CASQ2 GFAP
EPB41 HMOX1 MRAP2 SMYD2 GCM2 GNA11 MT3 DUSP4 CACNA1S GUCA2B CLDN2 PTGER2 KCNE2 FAM20C SLC40A1 RYR1 CYP24A1 MAP3K1 LYPD3 SECISBP2 SLC26A1 FAM53B SPTA1 PPP3CA TM9SF4
VDR MEN1 STK39 TMPRSS6 SIRT2 HFE POU3F3 IL10 TF RPE65 SCGB1A1 B2M SLC26A3 SLC5A2 PITX3 SCG5 CLTRN CUL7 HYAL2 SLC13A1 ANK1 PDE6B RHAG NGFR MCF2L
CYP11B1 ACSL4 BBS4 CAND2 NR3C2 SPIC PRLR AP3B1 KEL CD200 SLC31A1 HNF4A SLC30A4 NEDD4L PTHLH SLC11A2 MAPKAPK2 IREB2 GPC5 ARRB2 PHOSPHO1
